# negative regulation of nitrosative stress-induced intrinsic apoptotic signaling pathway

Organism: Macaca mulatta
Source: Gene Ontology annotations
Aspect: biological process
Evidence codes: IEA electronic annotation

Any process that stops, prevents or reduces the frequency, rate or extent of intrinsic apoptotic signaling pathway in response to nitrosative stress.

Genes annotated directly (2):
- DNAJA1 (DnaJ heat shock protein family (Hsp40) member A1): involved in, IEA
- PARK7 (Parkinsonism associated deglycase): involved in, IEA

Identifier: GO:1905259
Synonyms: down regulation of intrinsic apoptotic signaling pathway in response to nitrosative stress; down regulation of nitrosative stress-induced intrinsic apoptotic signaling pathway; down-regulation of intrinsic apoptotic signaling pathway in response to nitrosative stress; down-regulation of nitrosative stress-induced intrinsic apoptotic signaling pathway; downregulation of intrinsic apoptotic signaling pathway in response to nitrosative stress; downregulation of nitrosative stress-induced intrinsic apoptotic signaling pathway
Parent terms: is a regulation of nitrosative stress-induced intrinsic apoptotic signaling pathway; is a negative regulation of intrinsic apoptotic signaling pathway
Regulates: negatively regulates intrinsic apoptotic signaling pathway in response to nitrosative stress
